# Glycogen storage disease type 2

Organism: Homo sapiens
Source: Enrichr library Rare Diseases AutoRIF ARCHS4 Predictions
Set type: genes associated with a disease
Resource: https://amp.pharm.mssm.edu/geneshot/

Genes (200):
ABCC1, ABCD1, ACADVL, ACO2, AGPAT3, AKT1, AKT1S1, ALDH4A1, ANAPC2, ANKRD23, ANKRD52, ANXA11, APH1A, ARHGEF11, ATP2A1, ATP2A2, BAG6, BLTP2, C10orf71, CACNA1S, CAPNS1, CARM1, CASQ1, CDC37, CENPB,
CERS2, CHMP4B, CHPF2, CKM, CLCN7, CLPTM1, CLUH, CMTR1, COQ8A, CORO6, CRAT, CTDNEP1, CTDSP1, DCAF6, DHRS7C, DLST, DNASE1L1, DNM2, DVL1, EHBP1L1, EIF4G1, ENO3, ERF, ESRRA, FAM120A,
FBRS, FBXW5, FHL3, FHOD1, FITM1, FLII, FURIN, FYCO1, GAA, GAK, GANAB, GNB2, GRINA, GRN, GYS1, H6PD, HDLBP, HJV, IGF2R, IL13RA1, ILRUN, INF2, INPPL1, INTS1, ISY1-RAB43,
JPH2, KDM5C, KHNYN, KIAA2013, KIF13A, KIF1C, KLHL38, LAMP1, LASP1, LDHD, LRP10, MAFK, MAN2B1, MAPKAPK2, MEF2D, MFN2, MGAT1, MGAT4B, MINK1, MOGS, MYADML2, MYBPC1, MYBPC2, MYH9, MYLK2,
MYO18A, MYO1C, MYO9B, MYOT, MYOZ1, MYPN, NAGLU, NDST1, NEURL4, NFE2L1, NOMO1, NOMO2, NOP9, NUCB1, OBSCN, OGDH, OGFR, OPTN, P4HB, PACSIN2, PACSIN3, PERM1, PGM1, PHRF1, PIEZO1,
PLEKHM2, PLXNB2, PNPLA6, PPP1R12C, PPP1R3C, PPP6R1, PPP6R2, PRKACA, PROB1, PTPA, RAB1B, RAB35, RAB5C, RAPGEF1, RP5-966M1.6, RRBP1, RXRA, SBNO2, SCAF1, SCN4A, SDF4, SEC61A1, SEPTIN9, SH3BP5L, SHISA4,
SLC12A4, SLC38A10, SLC39A7, SLC4A2, SLN, SMG5, SMTNL1, STAC3, STBD1, SUPT6H, SURF4, SVIL, SYNPO, SYPL2, SZRD1, TAOK2, TBC1D2B, TCAP, TCEA3, TFE3, TGOLN2, TLN1, TMBIM1, TMEM127, TMEM259,
TMEM63B, TMOD4, TNIP1, TNNI2, TNNT1, TNNT3, TOM1, TPCN1, TPD52L2, TPM2, TRIM54, TRIP10, TXLNB, UPF1, USF2, USP19, WDR1, WDR81, WDTC1, XAB2, YBX3, ZDHHC5, ZDHHC7, ZNF710, ZNF865
